Organism: Drosophila melanogaster
Source: Alliance of Genome Resources curated wild-type expression

Genes expressed here (7):
- btl (breathless): (third instar - uncleared gut stage, in situ reporter) PMID:20940225; (late third instar larval stage, in situ reporter) PMID:20940225; 9 more
- ct (cut): (third instar larval stage, immunohistochemistry) PMID:20940225
- dpp (decapentaplegic): (embryonic stage 15, RNA in situ) PMID:18068697; (embryonic stage 14, RNA in situ) PMID:18068697; 2 more
- esg (escargot): (third instar larval stage, in situ reporter) PMID:20940225; (prepupal stage, in situ reporter) PMID:18669822; 3 more
- heca (headcase): (embryonic stage, RNA in situ) PMID:9531534
- Mad (Mothers against dpp): (embryonic stage 16, immunohistochemistry) PMID:18068697; (embryonic stage 15, immunohistochemistry) PMID:18068697; 2 more
- stan (starry night): (embryonic stage 13, immunohistochemistry) PMID:19146847; (embryonic stage 15, immunohistochemistry) PMID:19146847; 1 more

Structure: embryonic/larval spiracular tracheal branch
Embryonic/larval trachea that branches from a transverse connective and connects to a spiracle.
Identifier: FBbt:00000303
Synonyms: larval spiracular branch; larval spiracular trachea
Parent terms: is a embryonic/larval tracheal section; is a tracheal branch
Child terms with annotated genes: embryonic/larval spiracular tracheal branch 10 (1)
